Set: rii
Species: Homo sapiens
Database: Harmonizome dataset GeneRIF Biological Term Annotations
Set type: biological term
Association: gene-biological term associations from literature-supported statements describing functions of genes
Measurement: association by literature curation

Genes (18):
FCGR2B, CR1, TGFB1, PRKAR2B, RHOB, APP, TGFBR1, IL10, RELA, TGFBR2, ELF3, RHOA, AKAP7, TNFRSF1B, CASP1, MIR590, TNFRSF1A, BAX
